positive regulation of auxin mediated signaling pathway
Arabidopsis thaliana, Gene Ontology annotations

Any process that increases the rate, frequency or extent of auxin mediated signaling pathway. Auxin mediated signaling pathway is the series of molecular signals generated in response to detection of auxin.

Identifier: GO:0010929
Synonyms: positive regulation of auxin mediated signalling pathway
Parent terms: is a positive regulation of signal transduction; is a regulation of auxin mediated signaling pathway
Regulates: positively regulates auxin-activated signaling pathway
Aspect: biological process
Evidence codes: IDA direct assay; ISS sequence or structural similarity

Genes annotated directly (4):
- MYB77 (myb domain protein 77): involved in, IDA PMID:24894996
- MYB73 (myb domain protein 73): involved in, IDA PMID:24894996
- TOR (target of rapamycin): involved in, IDA PMID:27014314
- MYBR1 (myb domain protein r1): involved in, IDA PMID:24894996

Genes annotated directly: involved in, ISS (5):
AT1G54200 AT1G69160 AT3G13980 AT3G42800 AT5G12050
